anterior lateral mesoderm
Danio rerio, Alliance of Genome Resources curated wild-type expression

Identifier: ZFA:0005039
Synonyms: ALM
Parent terms: is a anatomical entity; is a portion of tissue; part of lateral mesoderm
Aspect: zebrafish anatomy

Genes expressed here (26):
- erg (ETS transcription factor ERG): (Segmentation:5-9 somites, RNA in situ) PMID:18718762
- spi1b (Spi-1 proto-oncogene b): (Segmentation:10-13 somites, RNA in situ) PMID:19864643; (Segmentation:10-13 somites, RNA in situ) PMID:18270322; 7 more
- gfi1ab (growth factor independent 1A transcription repressor b): (Segmentation:5-9 somites, RNA in situ) PMID:27432513
- kdrl (kinase insert domain receptor like): (Segmentation:10-13 somites, RNA in situ) PMID:16672337; (Segmentation:10-13 somites, RNA in situ) PMID:18718762; 3 more
- gata5 (GATA binding protein 5): (Segmentation:20-25 somites, RNA in situ) PMID:10375499; (Pharyngula:Prim-5, RNA in situ) PMID:10375499; 1 more
- mpx (myeloid-specific peroxidase): (Pharyngula:Prim-5, RNA in situ) PMID:22872088; (Pharyngula:Prim-5, RNA in situ) PMID:17761518
- gata1a (GATA binding protein 1a): (Pharyngula:Prim-5, RNA in situ) PMID:27118402; (Segmentation:20-25 somites, RNA in situ) PMID:27118402; 1 more
- bcl6aa (BCL6 transcription repressor aa): (Pharyngula:Prim-5, RNA in situ) PMID:36389136; (Segmentation:14-19 somites, RNA in situ) PMID:36389136
- rarga (retinoic acid receptor gamma a): (Pharyngula:Prim-5, RNA in situ) PMID:17195188; (Segmentation:5-9 somites, RNA in situ) PMID:17195188; 1 more
- runx1 (RUNX family transcription factor 1): (Segmentation:10-13 somites, RNA in situ) PMID:24321385; (Segmentation:10-13 somites, RNA in situ) PMID:33365313; 1 more
- etsrp (ETS1-related protein): (Segmentation:5-9 somites, RNA in situ) PMID:28877957; (Segmentation:14-19 somites, RNA in situ) PMID:16336046; 4 more
- tal1 (T-cell acute lymphocytic leukemia 1): (Segmentation:10-13 somites, RNA in situ) PMID:18718762; (Segmentation:10-13 somites, RNA in situ) PMID:16336046; 19 more
- etv6 (ETS variant transcription factor 6): (Pharyngula:Prim-5, RNA in situ) PMID:25281506; (Segmentation:14-19 somites, RNA in situ) PMID:25281506
- asxl1 (ASXL transcriptional regulator 1): (Segmentation:14-19 somites, RNA in situ) PMID:33483612
- vhl (von Hippel-Lindau tumor suppressor): (Pharyngula:Prim-5, RNA in situ) PMID:27777301
- jun (Jun proto-oncogene, AP-1 transcription factor subunit): (Pharyngula:Prim-5, RNA in situ) PMID:27118402
- drll.3 (draculin-like, tandem duplicate 3): (Segmentation:10-13 somites, RNA in situ) PMID:25051985; (Segmentation:14-19 somites, RNA in situ) PMID:25051985
- lmo2 (LIM domain only 2 (rhombotin-like 1)): (Segmentation:5-9 somites, RNA in situ) PMID:18504458; (Segmentation:5-9 somites, RNA in situ) PMID:16024803; 4 more
- bmp2a (bone morphogenetic protein 2a): (Pharyngula:Prim-25, RNA in situ) PMID:31705616
- bmper (BMP binding endothelial regulator): (Segmentation:10-13 somites, RNA in situ) PMID:16439480
- fli1 (Fli-1 proto-oncogene, ETS transcription factor): (Segmentation:5-9 somites, RNA in situ) PMID:28877957; (Segmentation:5-9 somites, RNA in situ) PMID:20977546; 4 more
- myb (MYB proto-oncogene, transcription factor): (Hatching:Long-pec, RNA in situ) PMID:23183322
- bcl2a (BCL2 apoptosis regulator a): (Pharyngula:Prim-5, RNA in situ) PMID:27118402
- drll.2 (draculin-like, tandem duplicate 2): (Segmentation:10-13 somites, RNA in situ) PMID:25051985; (Segmentation:14-19 somites, RNA in situ) PMID:25051985
- cspg4 (chondroitin sulfate proteoglycan 4): (Segmentation:20-25 somites, RNA in situ) PMID:32240230
- drl (draculin): (Segmentation:14-19 somites, RNA in situ) PMID:16210319
